Bladder_Kassem02_20genes_CellLine
Homo sapiens, GeneSigDB

Table III. Differential Expression Profile Within Individual Cell Lines (MGH-U1 and S40B) Pre-and Postirradiation of Genes Differentially Expressed in S40B Relative to MGH-U1 ÿ1ÿ=  equal expression; ÿÿ2ÿU  undefined ratio; gene signal is at background level on one of the compared arrays  where the difference between the signal intensities on both arrays is given in brackets.

Tissue: Bladder
Study organism: Human
Platform: Custom cDNA Array
Source paper: PMID 12216074, Table31

Genes (20):
- VIM (vimentin)
- HSP90AB1 (heat shock protein 90 alpha family class B member 1)
- CALR (calreticulin)
- DDIT3 (DNA damage inducible transcript 3)
- XRCC1 (X-ray repair cross complementing 1)
- NME1 (NME/NM23 nucleoside diphosphate kinase 1)
- ST13 (ST13 Hsp70 interacting protein)
- RAD23A (RAD23 nucleotide excision repair protein A)
- HSF1 (heat shock transcription factor 1)
- CDKN1A (cyclin dependent kinase inhibitor 1A)
- MAP2K5 (mitogen-activated protein kinase kinase 5)
- STIP1 (stress induced phosphoprotein 1)
- CCT5 (chaperonin containing TCP1 subunit 5)
- NNMT (nicotinamide N-methyltransferase)
- FEN1 (flap structure-specific endonuclease 1)
- MAP2K2 (mitogen-activated protein kinase kinase 2)
- TRAP1 (TNF receptor associated protein 1)
- HSPB1 (heat shock protein family B (small) member 1)
- CYB5R3 (cytochrome b5 reductase 3)
- SERPINH1 (serpin family H member 1)
